Disease: otosclerosis 11
Species: Danio rerio
Database: Alliance of Genome Resources disease annotations
Description: An otosclerosis that is characterized by onset of progressive hearing loss in the second to third decade of life and that has material basis in the locus associated with Forkhead Box L1 gene (FOXL1) on chromosome 16q24.
Identifier: DOID:0060928
Synonyms: OTSC11
Parent terms: is a otosclerosis
Evidence codes: IEA electronic annotation

Associated genes (1):
- foxl1 (forkhead box L1): implicated via orthology, IEA based on FOXL1 (Hsa)
